Compound: Paliperidone
Species: Homo sapiens
Database: DSigDB
Evidence: approved drug, ChEMBL activity

Targets (2):
- DRD1 (dopamine receptor D1): Potency 1000.0 nM
- EHMT2 (euchromatic histone lysine methyltransferase 2): Potency 29934.9 nM
